Organism: Homo sapiens
Source: Gene Ontology annotations
Aspect: biological process
Evidence codes: IDA direct assay; IMP mutant phenotype; ISS sequence or structural similarity

Genes annotated directly (3):
- RHOC (ras homolog family member C): involved in, IDA (has input UniProtKB:Q9FD10) PMID:19887681
- RHOA (ras homolog family member A): involved in, IDA (has input UniProtKB:Q9FD10) PMID:19887681; IMP (has input UniProtKB:Q9FD10) PMID:22740689
- PLIN5 (perilipin 5): involved in, ISS

Further genes annotated to more specific terms (5):
- FGFR3 (fibroblast growth factor receptor 3)
- PLA2G5 (phospholipase A2 group V)
- FGFR1 (fibroblast growth factor receptor 1)
- PNLIP
- FGFR2 (fibroblast growth factor receptor 2)

GO term: positive regulation of lipase activity
Any process that increases the frequency, rate or extent of lipase activity, the hydrolysis of a lipid or phospholipid.
Identifier: GO:0060193
Parent terms: is a positive regulation of hydrolase activity
Child terms with annotated genes: positive regulation of phospholipase activity (4); positive regulation of triglyceride lipase activity (1)
